Phenotype: chemical compound accumulation: increased (3-phosphoshikimic acid)
Species: Saccharomyces cerevisiae S288C
Database: Saccharomyces Genome Database phenotype annotations
Parent terms: is a chemical compound accumulation: increased

Genes whose perturbation gives this phenotype (1):
- BNA2 (dioxygenase BNA2): overexpression, homozygous diploid, dramatic increase in shikimate 3-phosphate, a metabolite of the shikimate and aromatic amino acid bi PMID:32493904
